Organism: Homo sapiens
Source: Harmonizome dataset GeneRIF Biological Term Annotations
Set type: biological term
Association: gene-biological term associations from literature-supported statements describing functions of genes
Measurement: association by literature curation

Genes (44):
- BACH2 (BACH transcriptional regulator 2)
- CDC42 (cell division cycle 42)
- CSNK1A1 (casein kinase 1 alpha 1)
- CTLA4 (cytotoxic T-lymphocyte associated protein 4)
- CX3CR1 (C-X3-C motif chemokine receptor 1)
- ENPP2 (ectonucleotide pyrophosphatase/phosphodiesterase 2)
- FOXP3 (forkhead box P3)
- HIF1A (hypoxia inducible factor 1 subunit alpha)
- HSPG2 (heparan sulfate proteoglycan 2)
- IL10 (interleukin 10)
- IL15 (interleukin 15)
- IL17A (interleukin 17A)
- IL2 (interleukin 2)
- IL4 (interleukin 4)
- IRF2BP2 (interferon regulatory factor 2 binding protein 2)
- IRF4 (interferon regulatory factor 4)
- ITGA6 (integrin subunit alpha 6)
- ITGAE (integrin subunit alpha E)
- ITGB3 (integrin subunit beta 3)
- JUN (Jun proto-oncogene, AP-1 transcription factor subunit)
- KDR (kinase insert domain receptor)
- LCN2 (lipocalin 2)
- LGALS3 (galectin 3)
- MDM2 (MDM2 proto-oncogene)
- MEF2C (myocyte enhancer factor 2C)
- MIR184 (microRNA 184)
- NFATC1 (nuclear factor of activated T cells 1)
- NFATC2 (nuclear factor of activated T cells 2)
- NFATC3 (nuclear factor of activated T cells 3)
- NKX2-3 (NK2 homeobox 3)
- PGF (placental growth factor)
- SMAD2 (SMAD family member 2)
- SMAD3 (SMAD family member 3)
- STAT1 (signal transducer and activator of transcription 1)
- STAT5B (signal transducer and activator of transcription 5B)
- TBX21 (T-box transcription factor 21)
- TERT (telomerase reverse transcriptase)
- TNF (tumor necrosis factor)
- TNFRSF12A (TNF receptor superfamily member 12A)
- TNFSF12 (TNF superfamily member 12)
- TP53 (tumor protein p53)
- VEGFA (vascular endothelial growth factor A)
- WNT5A (Wnt family member 5A)
- YES1 (YES proto-oncogene 1, Src family tyrosine kinase)

Set: nfat1
